Gene list: ligand-gated ion channel activity
Species: Homo sapiens
Database: Harmonizome dataset GO Molecular Function Annotations 2015
Description: Catalysis of the transmembrane transfer of an ion by a channel that opens when a specific ligand has been bound by the channel complex or one of its constituent parts. (Gene Ontology, GO_0015276)
Link: http://amigo.geneontology.org/amigo/term/GO:0015276
Set type: molecular function

Genes (141):
- KCNJ9 (potassium inwardly rectifying channel subfamily J member 9)
- RYR3 (ryanodine receptor 3)
- CHRNA2 (cholinergic receptor nicotinic alpha 2 subunit)
- GRIK3 (glutamate ionotropic receptor kainate type subunit 3)
- GABRR3 (gamma-aminobutyric acid type A receptor subunit rho3)
- P2RX6 (purinergic receptor P2X 6)
- CHRNA6 (cholinergic receptor nicotinic alpha 6 subunit)
- KCNQ5 (potassium voltage-gated channel subfamily Q member 5)
- GRIK2 (glutamate ionotropic receptor kainate type subunit 2)
- GLRA3 (glycine receptor alpha 3)
- P2RX2 (purinergic receptor P2X 2)
- ZP3 (zona pellucida glycoprotein 3)
- GRID1 (glutamate ionotropic receptor delta type subunit 1)
- P2RX1 (purinergic receptor P2X 1)
- TRPC4 (transient receptor potential cation channel subfamily C member 4)
- JPH3 (junctophilin 3)
- GABRA6 (gamma-aminobutyric acid type A receptor subunit alpha6)
- STIM2 (stromal interaction molecule 2)
- HTR3E (5-hydroxytryptamine receptor 3E)
- CHRNB2 (cholinergic receptor nicotinic beta 2 subunit)
- RASA3 (RAS p21 protein activator 3)
- ANXA6 (annexin A6)
- TRPC1 (transient receptor potential cation channel subfamily C member 1)
- CNGA3 (cyclic nucleotide gated channel subunit alpha 3)
- CNGB3 (cyclic nucleotide gated channel subunit beta 3)
- CHRNE (cholinergic receptor nicotinic epsilon subunit)
- GRIN2D (glutamate ionotropic receptor NMDA type subunit 2D)
- GABRG2 (gamma-aminobutyric acid type A receptor subunit gamma2)
- CHRND (cholinergic receptor nicotinic delta subunit)
- HCN2 (hyperpolarization activated cyclic nucleotide gated potassium and sodium channel 2)
- GABRA2 (gamma-aminobutyric acid type A receptor subunit alpha2)
- ITPR1 (inositol 1,4,5-trisphosphate receptor type 1)
- ZACN (zinc activated ion channel)
- KCNJ6 (potassium inwardly rectifying channel subfamily J member 6)
- PTK2B (protein tyrosine kinase 2 beta)
- KCNE2 (potassium voltage-gated channel subfamily E regulatory subunit 2)
- RYR1 (ryanodine receptor 1)
- CHRFAM7A (CHRNA7 (exons 5-10) and FAM7A (exons A-E) fusion)
- GABRP (gamma-aminobutyric acid type A receptor subunit pi)
- GLRA1 (glycine receptor alpha 1)
- PKD2 (polycystin 2, transient receptor potential cation channel)
- GRIK4 (glutamate ionotropic receptor kainate type subunit 4)
- GABRR2 (gamma-aminobutyric acid type A receptor subunit rho2)
- CHRNA1 (cholinergic receptor nicotinic alpha 1 subunit)
- SHROOM2 (shroom family member 2)
- CHRNA9 (cholinergic receptor nicotinic alpha 9 subunit)
- GRIA2 (glutamate ionotropic receptor AMPA type subunit 2)
- GABRA4 (gamma-aminobutyric acid type A receptor subunit alpha4)
- HCN1 (hyperpolarization activated cyclic nucleotide gated potassium channel 1)
- GRIN3A (glutamate ionotropic receptor NMDA type subunit 3A)
- GABRD (gamma-aminobutyric acid type A receptor subunit delta)
- GRIN1 (glutamate ionotropic receptor NMDA type subunit 1)
- CHRNG (cholinergic receptor nicotinic gamma subunit)
- GRIK5 (glutamate ionotropic receptor kainate type subunit 5)
- GABRE (gamma-aminobutyric acid type A receptor subunit epsilon)
- KCNK6 (potassium two pore domain channel subfamily K member 6)
- FKBP1B (FKBP prolyl isomerase 1B)
- KCNK1 (potassium two pore domain channel subfamily K member 1)
- HTR3C (5-hydroxytryptamine receptor 3C)
- HTR3B (5-hydroxytryptamine receptor 3B)
- CFTR (CF transmembrane conductance regulator)
- GRIN2A (glutamate ionotropic receptor NMDA type subunit 2A)
- MCOLN1 (mucolipin TRP cation channel 1)
- GLRA4 (glycine receptor alpha 4 (pseudogene))
- KCNJ12 (potassium inwardly rectifying channel subfamily J member 12)
- GRIA3 (glutamate ionotropic receptor AMPA type subunit 3)
- GABRB2 (gamma-aminobutyric acid type A receptor subunit beta2)
- TRPC5 (transient receptor potential cation channel subfamily C member 5)
- CHRNB1 (cholinergic receptor nicotinic beta 1 subunit)
- ITPR2 (inositol 1,4,5-trisphosphate receptor type 2)
- GRIN3B (glutamate ionotropic receptor NMDA type subunit 3B)
- GABRA3 (gamma-aminobutyric acid type A receptor subunit alpha3)
- GLRA2 (glycine receptor alpha 2)
- CHRNA5 (cholinergic receptor nicotinic alpha 5 subunit)
- SCNN1D (sodium channel epithelial 1 subunit delta)
- KCNJ16 (potassium inwardly rectifying channel subfamily J member 16)
- ORAI1 (ORAI calcium release-activated calcium modulator 1)
- KCNJ2 (potassium inwardly rectifying channel subfamily J member 2)
- HCN4 (hyperpolarization activated cyclic nucleotide gated potassium channel 4)
- CHRNA4 (cholinergic receptor nicotinic alpha 4 subunit)
- GABRB3 (gamma-aminobutyric acid type A receptor subunit beta3)
- GRID2 (glutamate ionotropic receptor delta type subunit 2)
- CNGA1 (cyclic nucleotide gated channel subunit alpha 1)
- GABRR1 (gamma-aminobutyric acid type A receptor subunit rho1)
- KCNJ3 (potassium inwardly rectifying channel subfamily J member 3)
- CHRNA10 (cholinergic receptor nicotinic alpha 10 subunit)
- MS4A12 (membrane spanning 4-domains A12)
- KCNJ10 (potassium inwardly rectifying channel subfamily J member 10)
- TRPV1 (transient receptor potential cation channel subfamily V member 1)
- P2RX7 (purinergic receptor P2X 7)
- GABRG1 (gamma-aminobutyric acid type A receptor subunit gamma1)
- P2RX5 (purinergic receptor P2X 5)
- GRIN2C (glutamate ionotropic receptor NMDA type subunit 2C)
- KCNJ14 (potassium inwardly rectifying channel subfamily J member 14)
- TRPC6 (transient receptor potential cation channel subfamily C member 6)
- ASIC1 (acid sensing ion channel subunit 1)
- CLCA2 (chloride channel accessory 2)
- ASIC3 (acid sensing ion channel subunit 3)
- KCNJ4 (potassium inwardly rectifying channel subfamily J member 4)
- P2RX4 (purinergic receptor P2X 4)
- TRPC3 (transient receptor potential cation channel subfamily C member 3)
- ASIC5 (acid sensing ion channel subunit family member 5)
- JPH2 (junctophilin 2)
- GRIN2B (glutamate ionotropic receptor NMDA type subunit 2B)
- GABRG3 (gamma-aminobutyric acid type A receptor subunit gamma3)
- GABRB1 (gamma-aminobutyric acid type A receptor subunit beta1)
- GABRA1 (gamma-aminobutyric acid type A receptor subunit alpha1)
- GABRQ (gamma-aminobutyric acid type A receptor subunit theta)
- KCNJ13 (potassium inwardly rectifying channel subfamily J member 13)
- CNGA4 (cyclic nucleotide gated channel subunit alpha 4)
- HTR3A (5-hydroxytryptamine receptor 3A)
- AQP1 (aquaporin 1 (Colton blood group))
- P2RX3 (purinergic receptor P2X 3)
- SCNN1G (sodium channel epithelial 1 subunit gamma)
- RYR2 (ryanodine receptor 2)
- HTR3D (5-hydroxytryptamine receptor 3D)
- CNGB1 (cyclic nucleotide gated channel subunit beta 1)
- KCNJ11 (potassium inwardly rectifying channel subfamily J member 11)
- KCNJ15 (potassium inwardly rectifying channel subfamily J member 15)
- KCNH7 (potassium voltage-gated channel subfamily H member 7)
- GLRB (glycine receptor beta)
- KCNA10 (potassium voltage-gated channel subfamily A member 10)
- GRIK1 (glutamate ionotropic receptor kainate type subunit 1)
- KCNH2 (potassium voltage-gated channel subfamily H member 2)
- TRPC7 (transient receptor potential cation channel subfamily C member 7)
- KCNJ1 (potassium inwardly rectifying channel subfamily J member 1)
- TPCN1 (two pore segment channel 1)
- CHRNA3 (cholinergic receptor nicotinic alpha 3 subunit)
- GRIA4 (glutamate ionotropic receptor AMPA type subunit 4)
- ITPR3 (inositol 1,4,5-trisphosphate receptor type 3)
- SCNN1A (sodium channel epithelial 1 subunit alpha)
- SCNN1B (sodium channel epithelial 1 subunit beta)
- CNGA2 (cyclic nucleotide gated channel subunit alpha 2)
- CHRNB4 (cholinergic receptor nicotinic beta 4 subunit)
- ASIC2 (acid sensing ion channel subunit 2)
- TPCN2 (two pore segment channel 2)
- CHRNB3 (cholinergic receptor nicotinic beta 3 subunit)
- KCNJ8 (potassium inwardly rectifying channel subfamily J member 8)
- GABRA5 (gamma-aminobutyric acid type A receptor subunit alpha5)
- KCNJ5 (potassium inwardly rectifying channel subfamily J member 5)
- GRIA1 (glutamate ionotropic receptor AMPA type subunit 1)
